Set: PMC6156463 F5
Species: Homo sapiens
Database: Enrichr library PFOCR Pathways 2023
Study: PMC6156463
Set type: genes read from a pathway figure of a published paper
Resource: https://pfocr.wikipathways.org/

Genes (17):
- ACLY (ATP citrate lyase)
- ACSS2 (acyl-CoA synthetase short chain family member 2)
- GLS (glutaminase)
- HK1 (hexokinase 1)
- HK2 (hexokinase 2)
- IDH1 (isocitrate dehydrogenase (NADP(+)) 1)
- IDH2 (isocitrate dehydrogenase (NADP(+)) 2)
- LDHA (lactate dehydrogenase A)
- MDH1 (malate dehydrogenase 1)
- MDH2 (malate dehydrogenase 2)
- MMUT (methylmalonyl-CoA mutase)
- MTAP (methylthioadenosine phosphorylase)
- MTOR (mechanistic target of rapamycin kinase)
- NAMPT (nicotinamide phosphoribosyltransferase)
- PCK1 (phosphoenolpyruvate carboxykinase 1)
- PDC (phosducin)
- PRMT5 (protein arginine methyltransferase 5)
